glucosamine 6-phosphate N-acetyltransferase activity (GO:0004343)
Homo sapiens, miEAA, GO Annotations indirect mature

microRNAs (46):
hsa-miR-6829-3p, hsa-miR-6778-3p, hsa-miR-668-3p, hsa-miR-4433b-5p, hsa-miR-4774-3p, hsa-miR-1910-5p, hsa-miR-6782-3p, hsa-miR-1260a, hsa-miR-155-5p, hsa-miR-3121-5p, hsa-miR-6890-3p, hsa-miR-770-5p, hsa-miR-186-3p, hsa-miR-4695-3p, hsa-miR-16-1-3p, hsa-miR-6791-3p, hsa-miR-6836-3p, hsa-miR-3689d, hsa-miR-4712-5p, hsa-miR-331-3p, hsa-miR-92a-3p, hsa-miR-10a-3p, hsa-miR-1224-3p, hsa-miR-1260b, hsa-miR-1-3p,
hsa-miR-1226-3p, hsa-miR-4433a-5p, hsa-miR-455-3p, hsa-miR-6834-3p, hsa-miR-6736-3p, hsa-miR-27b-3p, hsa-miR-3152-5p, hsa-miR-513a-5p, hsa-miR-6787-3p, hsa-miR-4802-5p, hsa-miR-4638-5p, hsa-miR-1304-3p, hsa-miR-6851-5p, hsa-miR-5685, hsa-miR-4690-3p, hsa-miR-6514-5p, hsa-miR-370-5p, hsa-miR-2054, hsa-miR-27a-3p, hsa-miR-4772-3p, hsa-miR-4799-5p
